Organism: Homo sapiens
Source: miEAA, miRBase Pubmed precursor

microRNAs (2):
- hsa-mir-513b
- hsa-mir-513c

microRNA set: 17416744
